Gene list: 3b,7a,12a-Trihydroxy-5a-Cholanoic acid
Species: Homo sapiens
Database: Harmonizome dataset HMDB Metabolites of Enzymes
Link: http://www.hmdb.ca/metabolites/HMDB00376
Set type: metabolite
Association: protein-metabolite associations by manual literature curation
Measurement: association by literature curation

Genes (9):
- SLCO1B1 (solute carrier organic anion transporter family member 1B1)
- ABCC3 (ATP binding cassette subfamily C member 3)
- SLC10A2 (solute carrier family 10 member 2)
- SLCO4A1 (solute carrier organic anion transporter family member 4A1)
- FABP6 (fatty acid binding protein 6)
- ABCB11 (ATP binding cassette subfamily B member 11)
- SLC10A1 (solute carrier family 10 member 1)
- SLCO1A2 (solute carrier organic anion transporter family member 1A2)
- SLCO1B3 (solute carrier organic anion transporter family member 1B3)
